Organism: Homo sapiens
Source: Rat Genome Database disease ontology annotations
Evidence codes: EXP inferred from experiment; IAGP association of genotype and phenotype

Genes annotated directly (1):
- JPH3 (junctophilin 3): EXP from CTD; IAGP from ClinVar; IAGP from OMIM; 2 more

Disease: Huntington's disease-like 2
A neurodegenerative disease characterized by involuntary movements and abnormalities of voluntary movements, psychiatric symptoms, weight loss, and dementia with onset in the fourth decade and death about 20 years after disease onset, and has material basis in autosomal dominant inheritance of heterozygous expansion of a CAG/CTG repeat in the junctophilin-3 gene (JPH3) on chromosome 16q24.
Identifier: DOID:0090104
Synonyms: HDL2; Huntington Disease-Like 2; JPH3-RELATED CONDITION
Parent terms: is a choreatic disease; is a neurodegenerative disease; is a dementia; is a cognitive disorder; is a Nervous System Heredodegenerative Disorders
